4th branchial arch mesenchyme
Mus musculus, Alliance of Genome Resources curated wild-type expression

Identifier: EMAPA:16770
Parent terms: is a branchial arch mesenchyme; part of 4th branchial arch
Child terms with annotated genes: 4th branchial arch mesenchyme derived from neural crest (4)
Aspect: anatomical structure

Genes expressed here (17):
- Dlx2 (distal-less homeobox 2): (TS16, RNA in situ) PMID:8098616
- Fgf10 (fibroblast growth factor 10): (TS19, RNA in situ) PMID:12413905
- Foxc1 (forkhead box C1): (TS17, knock-in reporter) PMID:10479458
- Gata3 (GATA binding protein 3): (TS16, RNA in situ) PMID:10631184
- Hand2 (heart and neural crest derivatives expressed 2): (TS17, RNA in situ) PMID:10625532
- Hoxa3 (homeobox A3): (TS17, RNA in situ) PMID:7635047
- Larp1 (La ribonucleoprotein 1, translational regulator): (TS17, RNA in situ) PMID:10878606
- Lrrn1 (leucine rich repeat protein 1, neuronal): (TS17, RNA in situ) PMID:18848646
- Map3k5 (mitogen-activated protein kinase kinase kinase 5): (TS17, RNA in situ) PMID:17602894
- Meox1 (mesenchyme homeobox 1): (TS19, immunohistochemistry) PMID:9032023
- Msx2 (msh homeobox 2): (TS17, RNA in situ) PMID:18849531
- Myod1 (myogenic differentiation 1): (TS17, RNA in situ) PMID:15385444
- Nkx2-6 (NK2 homeobox 6): (TS16, RNA in situ) PMID:9486544
- Pbx1 (pre B cell leukemia homeobox 1): (TS16, immunohistochemistry) PMID:15581866; (TS17, immunohistochemistry) PMID:15581866
- Ptch1 (patched 1): (TS17, RNA in situ) PMID:15680353; (TS19, RNA in situ) PMID:15680353
- Tbx1 (T-box 1): (TS16, knock-in reporter) PMID:11971873; (TS17, RNA in situ) PMID:11412027; 1 more
- Tes (testin LIM domain protein): (TS17, RNA in situ) PMID:14516664

Further genes annotated to more specific terms (3):
Crabp1, Msx1, Plxna2
